Set: MP:0003241 loss of cortex neurons
Species: Mus musculus
Database: Enrichr library MGI Mammalian Phenotype 2017
Set type: genes associated with a phenotype

Genes (9):
Apc2, Cd40lg, Cdk5rap2, Fgf2, Katnb1, Mycbp2, Plaur, Ppt1, Wdr62
